# telomerase activity

Organism: Danio rerio
Source: Gene Ontology annotations
Aspect: molecular function
Evidence codes: IBA biological aspect of ancestor

Catalysis of the reaction: a 2'-deoxyribonucleoside 5'-triphosphate + DNA(n) = diphosphate + DNA(n+1) using an internal RNA template that encodes the telomeric repeat sequence.

Genes annotated directly (2):
- tep1 (telomerase-associated protein 1): contributes to, IBA
- terf2 (telomeric repeat binding factor 2): contributes to, IBA

Identifier: GO:0003720
Synonyms: telomerase RNA reverse transcriptase activity; telomerase, catalyst
Parent terms: is a RNA-directed DNA polymerase activity
